Gene set: rasgrp4
Organism: Homo sapiens
Source: Harmonizome dataset GeneRIF Biological Term Annotations
Set type: biological term
Association: gene-biological term associations from literature-supported statements describing functions of genes
Measurement: association by literature curation
RAS guanyl releasing protein 4. The protein encoded by this gene is a member of the Ras guanyl nucleotide-releasing protein (RasGRP) family of Ras guanine nucleotide exchange factors. It contains a Ras exchange motif, a diacylglycerol-binding domain, and two calcium-binding EF hands. This protein was shown to activate H-Ras in a cation-dependent manner in vitro. Expression of this protein in myeloid cell lines was found to be correlated with elevated level of activated RAS protein, and the RAS activation can be greatly enhanced by phorbol ester treatment, which suggested a role of this protein in diacylglycerol regulated cell signaling pathways. Studies of a mast cell leukemia cell line expressing substantial amounts of abnormal transcripts of this gene indicated that this gene may play an important role in the final stages of mast cell development. Multiple transcript variants encoding different isoforms have been found for this gene. [provided by RefSeq, Apr 2009] (NCBI Entrez Gene Database, 115727)

Genes (5):
IL13RA2, PIK3R6, PLCB2, PLCB3, RASGRP4
